Organism: Homo sapiens
Source: MSigDB 2026.2.Hs, Human Phenotype Ontology

Members (9):
ESCO2, FAAP100, LBR, LMBR1, NIPBL, RBM8A, SF3B4, TBX5, WNT7A

Set: HP_PHOCOMELIA
Phocomelia. Missing or malformed long bones of the extremities with the distal parts (such as hands and/or feet) connected to the variably shortened or even absent extremity, leading to a flipper-like appearance, as opposed to other forms of limb malformations were either the entire limb is missing (such as amelia), or the distal part of a limb is absent (peromelia). [https://orcid.org/0000-0002-0736-9199]
Exact source: HP:0009829
